Worried most days during period of worst anxiety 20538
Homo sapiens, Enrichr library UK Biobank GWAS v1

Set type: genes mapped to variants associated with a trait
Resource: https://www.ukbiobank.ac.uk/tag/gwas/

Genes (9):
ASNS, CYP26B1, DDX39B, ICOSLG, KLF6, METTL15, NMD3, NOMO2, NPFFR2
